Organism: Dictyostelium discoideum
Source: Gene Ontology annotations
Aspect: biological process
Evidence codes: IEA electronic annotation

Genes annotated directly: involved in, IEA (4):
- pitA (hypothetical protein)
- pitB (hypothetical protein)
- pitC (phosphatidylinositol transfer protein)
- pitD (phosphatidylinositol transfer protein)

Further genes annotated to more specific terms (17):
- DDB_G0282959 (P-type ATPase)
- DDB_G0281401 (P-type ATPase)
- DDB_G0289915 (hypothetical protein)
- vmp1 (TMEM49 family protein)
- DDB_G0267752 (hypothetical protein)
- DDB_G0286891 (P-type ATPase)
- DDB_G0276375 (phospholipid-translocating P-type ATPase family protein)
- DDB_G0276541 (P-type ATPase)
- DDB_G0293284 (hypothetical protein)
- DDB_G0275871 (phospholipid-translocating P-type ATPase family protein)
- DDB_G0276567 (hypothetical protein)
- atg9 (autophagy protein 9)
- DDB_G0275535 (phospholipid-translocating P-type ATPase family protein)
- rft1 (RFT1 family protein)
- atp9b (ATPase, class II, type 9B)
- DDB_G0269380 (P-type ATPase)
- DDB_G0293626 (DUF590 family protein)

GO term: lipid translocation
The translocation, or flipping, of lipid molecules from one monolayer of a membrane bilayer to the opposite monolayer.
Identifier: GO:0034204
Synonyms: intramembrane lipid transfer
Parent terms: is a lipid transport; is a regulation of membrane lipid distribution
Child terms with annotated genes: glycolipid translocation (1); phospholipid translocation (16)
